Organism: Mus musculus (genes given as human orthologs)
Source: Harmonizome dataset Allen Brain Atlas Adult Mouse Brain Tissue Gene Expression Profiles
Set type: tissue
Association: gene-tissue associations by differential expression of gene across tissues
Measurement: gene expression by in situ hybridization

High expression (292):
AREL1, SMAD4, PDPK1, INF2, CPNE5, PARD3, MEGF10, ELMOD1, PDE10A, ADORA2A, SLC6A18, FRMD8, ITGA5, ADCY5, RASGRP2, RPS6KA5, AKAP1, KCNA4, SH3RF2, TBC1D8, DLX6, SLC35D3, RASD2, PPP1R1B, DSTYK,
SMPD3, PRKAR2B, BCR, RIC8B, TESC, RNF122, REC114, SMARCD3, BCL11B, GPR83, SUN2, STRN, MBD3, SLC35E1, ARHGEF9, LZIC, TPST1, KCNJ2, STK26, DRD2, PDYN, PPP2R2A, CD79B, ST8SIA3, PPP1R9A,
KDM3A, DRD1, RGS2, SYNDIG1L, RXRG, TACR1, REM2, SPOCK3, MLLT10, PTTG1IP, C19orf38, HEXB, CEBPD, MAP2, GPR6, SPEG, SH2D5, ZSWIM6, TOMM70, PPP1R2, PLCL2, GSG1L, CDC42EP3, RGS20, GRIPAP1,
HPCA, CLIP4, PMEPA1, MAGI3, SLC25A27, PRRT4, ACY1, PGPEP1L, ACVR1C, C3orf70, HTR1B, GNAL, RYR1, DZIP1L, GPRIN3, RPS6KA4, CDK19, OR8I2, SELENOW, KCNQ5, CHRM4, RGS9, GPR88, SERPINA9, SPSB2,
TCP11X2, VRK1, MAN1A1, SYCP1, PPP1CA, CHMP1B, NUP93, FLRT3, ELAPOR1, NAA40, SOWAHA, SLC25A26, GUCY1A1, FAAP20, SLC2A13, PHETA2, TMEM88, ATP5MF-PTCD1, OTOS, IPPK, SRM, NETO1, POLR1F, DGAT2, WFS1,
HRAS, MCHR1, MEIS2, CACNA2D3, FBH1, FHIP2B, TDRP, LTV1, SLC41A1, CBR3, FAM110B, ARG2, PCDHB3, ARHGDIB, TRIQK, TNFAIP3, SLC34A3, LHX6, BIRC7, IVNS1ABP, PAPOLB, TRIM35, SYTL5, TMEM164, CACNG4,
MAGEB5, LINGO3, SLC40A1, PYROXD2, LZTS3, PTPN5, KAZN, SCUBE3, TMOD1, DHRS9, TRAIP, ERLIN1, SRSF7, GNG7, MME, MN1, RARB, ZNF189, FGF14, KPTN, GOLGA7, CA12, CA11, ZNF180, PPP1R16B,
ACER3, PHF14, JAK1, CHST15, SESN3, SH3PXD2B, DPY19L3, GNB5, TET1, B3GNT2, GAD1, WDR17, CDHR3, MRGPRX2, MRTFB, SERTAD4, FAM171A1, PDZD8, MCAT, WNT2, SELPLG, POLI, MYT1L, CRYBG3, SLC25A13,
GABRD, RASGEF1B, SORBS1, PKIB, HIRIP3, CD4, ORMDL2, NDRG4, CIPC, GAMT, CNST, TMEM256, SAMD12, NIPSNAP2, GALNT6, TNNI1, SYT14, RCE1, SPATA6, TSEN34, ACTN1, ACTL6B, SNX25, SCFD2, RGS4,
MRPS16, OSBPL8, ZBTB14, SLC25A53, TMED7, SOX8, NSMCE2, ICE2, CEP63, GBX1, C6orf62, DOCK10, P4HA1, ELFN1, ENTPD1, SCIN, SLC31A2, CHTF8, TNFAIP6, PJA2, CACNA1H, WDR64, GCLC, FBXL8, GCNT2,
C10orf90, TSPOAP1, ANAPC16, TRIM59, NAGLU, MBNL2, COMT, ASXL2, CD47, SDHC, METTL9, CSNK1G1, ITGB1BP1, RPS6KA3, VEGFC, TMTC1, NPC2, MTERF1, NANOS1, CPA3, FMC1, PLXNA2, CWC22, CRISP2, LRRK2,
OR2T8, XRN2, NCF1, ATP6V0A2, FGA, NUDT2, SIX6, PBX1, CACNA2D4, CELA2A, GPR33, CPSF3, ALG8, ROBO2, DGKI, PSAPL1, DEFB116

Low expression (300):
LYZL4, PCDHAC1, TYMP, MMP20, SARM1, UTP3, ATP2C2, GRM2, KLHL34, CHST6, SLC22A2, UAP1L1, EPHB3, SLC67A1, S100A4, IL1R2, SLC17A4, GPATCH2, CNRIP1, CNGA2, NKAIN3, NRN1, IRX4, HOXB13, HMGCLL1,
VGLL1, OR52B2, MARCHF1, SLAIN2, NT5C1A, RHBG, KDM4C, ALOX12B, MTFP1, ACTL7B, EPPIN-WFDC6, INHBE, CHTF18, PIK3AP1, MAST4, DNASE1L1, MYB, NUBP2, TVP23A, USP53, FCRLA, ZNF711, PSMB4, DMBX1, PSME3,
BCL2A1, UNC13C, KLHL25, KCNJ3, RNF144A, PKD2L1, TMEM190, RHBDF1, LYPLAL1, PRNP, PPM1G, DNAJC6, VAV1, PAX3, OR52L1, HYLS1, ADCYAP1, AQP9, MAST1, DCP1B, C1orf52, CLRN3, KCTD21, GLI3, TNNI3,
AIFM3, SYT13, MBD5, SLCO1B3, TAF1D, SPECC1, WDR77, LZTFL1, MED22, SLC9A9, GPR180, GHRH, LCTL, HECW1, EIF3K, PRMT7, GLDN, ARID5B, CAMP, MAP3K20, CD34, NR1D1, WDR25, C2orf76, TRMT11,
FCHO2, ENTR1, CETN3, TLX2, KRTCAP3, KIRREL2, ZCCHC2, TBX21, ICMT, ILDR1, IFT81, PAX9, A4GALT, KLHDC2, SPRR1A, OTX1, ZCCHC4, EPS8L3, CASP8AP2, C17orf67, CYTH4, SUSD3, IL17RC, APBA2, NDST3,
MYSM1, CAMTA2, TCEA3, SLC23A2, MMAA, PAK4, PSMC2, ERC1, WNT4, FGG, MCM9, CSPP1, LMNA, GPR87, KRT36, WNT7B, RYK, PSMA1, PILRA, KAT8, DMXL1, MARS2, SEMA4A, PIGH, TRIM68,
CXCR2, IBA57, SLC4A8, ACRV1, IFT54, SNX4, DTX1, HHAT, ACTN2, ADAMTS2, ISM1, PRMT6, ETS1, ZBTB40, SLITRK1, PUS7L, COL4A4, MSANTD1, SH3TC2, SNAP29, IRF7, CCDC28B, CTF1, COG5, VPS50,
COL12A1, CASP14, FAM170B, TUBD1, PCDHGB1, KLK3, CHCHD1, CDKN1A, PID1, ETV6, SH2D4A, ZNF790, ACADM, GABBR2, ABT1, SEZ6L, EPO, ALPI, RIMS4, SLC10A2, PAX2, PSMA5, EXOSC1, FAM169A, CAMSAP1,
SLC16A5, NKG7, PLG, FUT4, SUSD4, SLC61A1, KITLG, CTIF, CMTM4, FAIM2, SLC6A12, CACNA1S, C1orf74, B4GALT5, NPR2, DNA2, SULT2B1, SLC25A46, CRKL, RTN4IP1, RIOK1, NTRK3, DLX2, TMEM150C, NCALD,
ETV3, SLC7A13, HCAR2, GBA1, PGC, PCDHB5, CYP7A1, RNF213, CASP9, BEX3, TAS2R42, NKAIN4, NDUFB4, CYP4F8, NUP133, VEPH1, KBTBD2, RELB, SSBP1, CPSF4L, TONSL, RAG2, CDX4, NOL4, SCAMP4,
SYTL3, THAP7, NECTIN1, ERAS, WFIKKN1, PRKAR1A, HAX1, IGFBP5, CD109, SNRNP35, SLC5A12, WNT8B, KCNE3, KBTBD12, SOX5, TUBAL3, SPACA9, ZSCAN10, SYP, CLDN12, TMEM74, SMOC1, DENND3, NPDC1, MRGPRG,
OLFM1, NTNG1, MS4A7, CHP1, IL2RA, PEA15, RAB20, ISL2, HCK, SLC6A14, RBM38, STMN2, ASB9, MRPL48, BATF, SNAP91, OR6N1, ABCB7, CIB3, LOC100507656, LPAR5, TNKS2, ARHGDIG, SMYD4, CLINT1

Set: intermediate stratum of Pal
